# volume-sensitive chloride channel activity

Organism: Homo sapiens
Source: Gene Ontology annotations
Aspect: molecular function
Evidence codes: IBA biological aspect of ancestor; IDA direct assay; IEA electronic annotation; IMP mutant phenotype

Enables the transmembrane transfer of a chloride ion by a volume-sensitive channel. A volume-sensitive channel is a channel that responds to changes in the volume of a cell.

Genes annotated directly (5):
- CLCN2 (chloride voltage-gated channel 2): enables, IEA
- CLCN3 (Cl-/H+ antiporter 3): enables, IMP PMID:12183454
- TTYH1 (tweety family member 1): enables, IDA PMID:16219661; IBA
- TTYH2 (tweety family member 2): enables, IBA
- TTYH3 (tweety family member 3): enables, IBA

Identifier: GO:0072320
Parent terms: is a volume-sensitive anion channel activity; is a chloride channel activity
